Pbx1 (pre B cell leukemia homeobox 1)
Mus musculus, DoRothEA, low-confidence levels D and E

Confidence scale: A (highest, curated) to E (lowest, predicted from motifs or co-expression)

Confidence E, positive mode of regulation (1338):
Ift122 Anxa2 Zcrb1 Hoxa3 Hoxb2 Ppp3cb Radil Hmgn3 Elp4 Sdc2 Fam171b Ptprn Top3a B9d2 Gpnmb Or2b11 Pja2 Pnma8b Golt1b Dcxr Lgi1 Oog4 Dnajb6 Foxp2 Nucb1
Gbf1 Dipk1a Pih1d1 Ctso Ppp1r12b C1qtnf7 Lypd6 Jarid2 Coro1c Rbm24 Thoc1 Shf Slc39a8 Gtf2ird2 Wdr7 Pla2g2d Tmem14c Mobp Pramel17 Orc3 Zfp354a Zfp456 Map1a Rbbp7 Jcad
Deptor Abcg3 Dock5 Rnf111 C87499 Tor1aip1 Pax6 Mylk3 Krtap9-5 C3 Sec23a Ryr2 Tmem237 Aldh1a7 Ccdc8 Pramel55 App Rnf180 Rab36 Trim2 Lrr1 Fat4 Zyg11b Coq8a Sorbs2
Zfp273 Dpp8 Serpinb10 Rbm22 Nme7 Alkbh8 Nmd3 Lmo3 Rbmxl2 Lif Phkg2 Pex19 Ntpcr Lrrn3 Herc1 Cfap298 Prok2 Sgcd Meis2 4933424G06Rik Clca4a Zfy1 Setbp1 Pnma1 Tpm1
Mrgpra2b Ttc28 Trim42 Zc4h2 Rsl1 Arl5b Tpo Zfhx3 Smg6 Myef2 Mcat Mrgprx1 Phtf2 Neo1 Tle4 Tceal3 Jazf1 Oog2 Cab39l Pknox1 Pramel14 Tmx4 Mllt6 Yme1l1 Zfp423
Or4c124 Man1a2 Tmem125 Tmem161b Klhl23 Ubald2 Cngb1 Or4c118 Nek1 Efhd2 Usp51 Or4c116 Pdgfc Mylk Prickle1 Supt20 Nanog Tmod2 Upk1a Tbc1d5 Cxxc4 Tle6 Mrgpra2a Cd3g Gpm6a
Zc3h13 Or10v1 Ccdc73 Cdhr4 Btla Pfkm Chrm3 Mcts1 Il10 Dapp1 Col4a6 Paqr9 Rsrc1 Evc Daam2 Arr3 Ptpn14 Hpgds Atp6v0b Tcaf1 Krtap10-10 Unc79 Nrsn1 Hk1 Dcbld2
Stard13 Daglb Pcdhgb7 Nrap Pramel1 Foxk2 Ppp1r15a Rbfox2 Oog3 Antxr2 Myocd Ptpn13 Slc50a1 Tox Zfyve9 Oog1 Macf1 Hba-a1 Pik3r4 Mrgprx2 Dock1 Ttll4 Rps6ka1 Usp13 Pofut4
Cfap44 Tecr Cpe Prelp Tmem220 Tmem252 Vwa2 Ap4s1 Lrrc37a Fam135b Cetn2 Nfia Dnajb1 Pdcd1 Tubal3 Sucla2 Tubb4b Cimap1d Spag17 Nid2 Myh11 Adam7 Sar1b Ttc17 Slitrk3
Cttnbp2 Mrgprb5 Axdnd1 Mn1 Rab11a Ccbe1 Dock8 Abcc9 Epdr1 Eif2ak4 Fkbp6 Ar Etl4 Tmem214 Mpped2 Tmem47 Anapc4 Kcnn3 Slc25a12 Ccdc30 Fmn2 Nploc4 Zfyve27 Oat Zfp595
Plekhg3 Zfp455 Taf7 C130073F10Rik Thy1 Sspn Ppt1 Pld1 Prmt2 Trp73 Or4c121 Zfp407 Atf7ip Naa20 Pold4 Spx Bace1 Serpinb6e Taf9b Pcdhb6 Asb2 Itga8 Mapk9 Ebf1 Wdfy4
Olfml3 Cfap141 Hibadh Arl1 Mrgpra4 Fbxl7 Lmod1 Adamtsl3 Bivm Mrpl16 Bche Rdx Thnsl2 Enox1 Ccl11 Cdk15 Renbp Cep192 Scart1 Cdon Nat2 Cep350 Zfp738 Snrnp35 Mrgpra1
Slc8a1 Ginm1 Tmprss2 Serpinb6c Sytl2 Cass4 Lancl2 Cask Eif4g3 Or4c115 Crppa Gpr156 Asxl3 Mrgprb2 Bnc2 Poglut3 Unc5c Msrb3 Csnk1g2 Tceal5 Abi2 Bpgm Ap3m2 Tfap2d Astn1
Slc25a26 Clca4b Syne1 Klhl13 Baiap2 Ccdc83 Fryl Palld Ubr2 Sall2 Aldh7a1 Ppfibp2 Ptchd3 4930524B15Rik Dsg1b Khdc1b Nid1 Rpf2 Cnot9 Ifit3b Fbxl20 Glp2r Pus1 Prkar1a Or4c113
Ugt2a1 Cavin2 Zfp207 Id4 Csf3r Alpl Ptgr2 Slc20a2 Clk3 Itpr1 Vps4a Ctf1 Gpr183 Asah2 Pcyox1 Gk2 Prune2 Chtop Ngdn Kif13a Gmppa Uvrag Pramel11 Dip2a Prnp
Nfib Mamdc2 Pcdhga2 Fbxl5 Pramel39-ps Cald1 Or52e4 Kat7 Stk31 Tnp1 Slc17a4 Kcnma1 Zcwpw2 BC053393 Psma1 Adgra3 Trim16 Tmed8 Comp Tecpr2 Gprasp2 Fzd1 Tspan2 Usp36 Crtam
Trim6 Lrrc43 Frmd4a Cdk16 Il16 Tmem35a Guca1a Spg11 Sorbs1 Vwa8 Ska2 Dennd2b Pfdn4 Trp53 Syngr2 Bcor Or4c15b Hint3 Smim8 Or4k15 Mos Nap1l3 Stx7 Cmbl Zfp148
Itpr2 Serpinb6b Rassf3 Rab11fip2 Tmod4 Dmd Irak1bp1 Ctcf Lingo2 Fam167b Krtap10-4 Wdr35 Ercc5 Cacna1c Dis3l Sh2d5 Ednra Ptpra Cadps2 Ccng1 Slc1a6 Mrgprb4 Fign Bok Zfp784
Elac2 Iqcf6 Ift22 Smarce1 Dbh Cps1 Inpp4b Sp4 Ddr2 Cav1 Bicral Agl Tub Mtfp1 Zswim4 Zc3h12b Tial1 Col5a2 Pcdhb3 Kitl Atp13a2 Sbf2 Slc40a1 Flnb Or4k15b
Or52b4 Hlcs Cox7a2l Oc90 Rcan3 Oxnad1 Or4c109 Chmp3 Mrgpra3 Vps35l Dlg2 Map3k3 Serpinh1 Ubac2 Mitf Rpl10l Cybb Ehbp1 Cables1 Rgs7bp Tead1 Pcdhb10 Gzma Prpf3 Acsm3
Serpina11 Rsbn1l Ttc21b Eps8l1 Kidins220 Vps41 Agtr1a Trim30c Hoxb1 Cc2d2a Wdr47 Prr11 Pfn2 Sohlh2 Dlg1 Moap1 Calm1 Gipr Tnip2 Tmtc1 Zfp457 Vwa3b Zfp362 Lrfn5 Gabrr2
Slc17a7 Ints13 Ssr2 Tubb2a Prr19 Caps2 Rfc1 Pclo Or4c122 Nkx6-3 Prr16 Smyd1 Dnajb5 Fech Asph Slco1b2 Sp2 Mbd5 Lrrc8c Pramel6 Bcas3 Ipp Slc66a3 Pcdhb9 Nemp2
Pde7a Sobp Smarca2 Kcnip4 Serpinb6a Fpgs Slit2 Havcr1 BC061212 Slc16a2 Cep164 Cd33 Oscar Zdhhc15 Zfp513 Trim5 Rab11fip3 Ttr Cdh15 Fkbp7 1700024G13Rik Mettl24 Mms19 Smarcad1 Apobec2
Fbxl17 Dnaaf9 Sat2 Ccdc169 Rpl6 Lipk Cpne8 Vstm4 Trim12a Pramel48 Snrk Ywhah Ankrd28 Apbb1 Clic4 Dhcr24 Eya2 Hhat Slc24a1 Adh1 Dag1 Ide Nfix Parn Vps33b
Pramel52-ps Htt Amot Heatr3 Rangrf Pigk Gon4l Arrdc4 Hltf Trub1 Mapre2 Asb8 Bex4 Or4c117 Meis1 Pcf11 Bak1 Tmem114 Tnrc18 Esyt2 Ddx39a Camsap1 Prl Plcb1 Eif2ak3
Tceal6 Rab9b Septin9 Casd1 Terf1 Sh2d4b Lama4 Gucy1a1 Prkn Mgp Dsg1c C87414 Septin11 Xxylt1 Mzt1 1700067K01Rik Tomm20 Adgra2 Cep44 Emsy Fgd6 Exoc4 Sertad4 Mvd Ip6k1
Pabpc1l Arl14epl Parva Ccdc50 Eid1 Mims1 Fam168a Cnksr3 Rasip1 Rdh8 Slc2a10 Cd36 Atad1 Minar1 Btbd2 Pgm5 BC004004 Ano1 A2m Rpn2 Rab5c Mapkbp1 Rdh12 Pcdhb12 Dxo
Bbof1 BC080695 Cnga1 Bmpr1a Atl1 Mogs Filip1 Samd11 Ppm1m Prickle2 Map6 Wdr31 Chn2 Katnal1 Nde1 Foxred2 Dgkz Samd13 Elfn1 Nptn Mkks Prdm5 Mrgpra6 Slc17a9 Dpt
Pcdhb11 Tspyl5 Sync Dixdc1 Cfl2 Frmd4b Faxc Zfp708 Hoxa2 Tlx1 Dip2c Magi2 Ppp1r12a Gpr158 Mtus1 Casp14 Mep1b Fam168b Alg11 Khdc1a Igfbp5 Pard3 Pbxip1 Celf2 Set
Ufsp2 Scarb2 6430548M08Rik Zfp637 Snx25 Gtsf1l Mrgprb8 Crebl2 Arpin Lnp1 Cybrd1 Rab11fip5 Upf3b Tmem245 Dll4 Armh4 Elmo2 Irag1 Nubpl Plxdc2 Or4c110 Extl2 Pde11a Phyh Ankdd1a
Spin1 Arhgap6 Thra Rabgap1 Lrrc36 Slc25a25 Wwp2 Trpm3 Tgfb1 Ddx42 Niban1 Pramel13 Wdr17 Ash2l Timd2 Bex3 Fto Dzip3 Chd6 Csrnp3 Arpc5l Angptl1 Timp3 Utp14a Cacna2d1
Ndrg1 Phkg1 Tfdp2 Kif26b Sim1 Wls Itfg2 Rap1a Or4c107 Zbtb4 Zfp961 Acss3 Lrfn3 Morn4 Glis2 Dst Gga2 Bex6 Ifit3 Nisch Cped1 Pcdhga4 Rcan2 Zbtb7c Maf
Ewsr1 Nmnat3 Ptch1 Hnrnph1 Wnt3 Peg3 Spata20 Zfp9 Itga9 Ubp1 Pard3b Pdha2 Or4c119 Eml1 Rft1 Nkx3-2 Pbx3 Cachd1 Zfp72 Rslcan18 Prkd1 Htatsf1 Nbas Kcnb1 Adgrl3
Erlin2 Myo5b Nap1l5 Stambpl1 Zmynd19 Bcl7c Capn15 Serpinb6d Trpm7 Ssbp3 Cep68 Lctl Nrp2 Dok6 Arpp21 Mrgprb3 Ift38 Ndufv3 Col3a1 Synpo2 Or4c112 Mtcl2 Ctdspl Phkb Avpr1a
Zzef1 Pcdhb20 Kat6b Churc1 Atp2b3 Aldh5a1 Satb2 Ano6 Fkbp9 Pacsin2 Ptk2 Sgce Marf1 Siglecf Tmem8b Gas1 Nap1l2 Kank2 Mrgpra9 Med16 Zmynd11 Zfp429 Prdm11 Plekha5 Slc27a6
Lpp Vezf1 Phactr3 Clip3 Dmgdh Ccl24 Mc2r Epm2a Tmem182 Zfp78 Adh5 Cpb1 Sox3 Tgfbr3 Gnptab Ppm1b Veph1 Nmt1 Sgca Etv1 Akt2 Igf1r Hba-a2 Or4c15 Zfp58
Rmnd5b Pramel4 Wwp1 Bbx Ifit2 Aqp4 Rrn3 Vcp Gria1 Galc Sec62 Cyyr1 Zfp85 Ralyl Gucy2f Il22ra1 Or1b1 Fbxl22 Or4c120 Fgf12 Dop1a Cdc42bpa Enox2 Ripor1 Herc2
Banp Esr1 Ttc8 Psca Frmd8 Tpm2 Ahsg Pitpnm1 Reep1 Pramel5 Fxn Pias3 Mbtps2 Svopl Ngf Mkx Plekha2 Lrba Bmp10 Kmt5b Cacybp Zfp941 Ift81 Zfp87 Tmem150c
Mrpl48 Cln5 Lca5 Cpq Adam29 Hfe Fbxo28 Zfp874a Bend4 Nat1 Prkcb Runx1t1 Plp1 Klk6 Pecr Bop1 Abhd3 Ppme1 Trim30d Aurkaip1 Pcdha11 Pcdhb5 Sugct Macrod2 Rpa1
Ash1l Phip Srcap Coch Ttc39b Fhl1 Zfp652 Tmem44 Lsamp Stox2 Camk2g Ptbp2 Sh3bgrl Msra Zmym3 Agtpbp1 Gpc4 Snrnp70 Rubcn Srarp Garnl3 Stum Hsd17b6 Eif2ak1 Hip1r
Galnt11 Atp2b4 Taf1a Dhrs3 Zfp953 Zfp493 Zfp521 Fbln5 Gyg1 P2ry13 Armcx2 Nrxn1 Golm2 Galnt2 Lgi3 Acat1 Tbx4 Gnai1 Top2b Epb41l3 Pam Rcc1l Spink2 Rnf122 Or4k15c
Ppargc1a Dync1i1 Pxylp1 Mrgprb1 Fam162b Plekhs1 Cap2 Atg16l1 Epb41l1 Acox1 Gak Rnf150 Sgms2 Hlf Sart3 Rab23 Boc Or4c108 Zfpm2 Niban2 Chrdl1 Mbp Arglu1 Prlr Coq7
Agxt Top2a Rgn Pde5a Thtpa Scpep1 Enpp5 Ttc24 Psip1 Ids Or51l1 Galm Opn5 Kcnab1 Kbtbd12 Gfpt2 Stx2 Zfy2 Pdzrn4 Trim12c Fbxo38 Pex2 Arb2a Krtap24-1 Steap1
Csde1 Pcnx2 Nbea Ibtk Ipcef1 Atl2 Tro Ccdc88a Srp68 Cyp2u1 Taok3 Agtr1b Ank2 Pou6f2 Fcgrt Dmbt1 Ift54 Fbn1 Prkacb Cdhr2 Mmp16 Tlr3 Lrriq1 Vps13d Krt40
Galnt2l Trappc12 Bace2 Cyb5r4 Pcdh18 Pgk1 Ppm1l Rprd2 C87977 Ilk Efcab6 Fsbp Pkd2 Lrrc47 Pitx1 Abca9 Slc30a7 Dnm2 Mapk10 Ndn Hs3st3a1 Pramel12 Qtman Or4c114 Emb
Khdc1c Nr2f2 Pde4d Apbb2 Clip1 Armc3 Galnt14 Pcdhb4 Clasp2 Rab5b Ercc3 Dzip1 Dmrt2 Ppp1r9a Or4c111 Setdb2 Lypla2 Pcdhgb2 C2cd3 Rras2 Osbpl1a Sccpdh Nat3 Arhgdia Inpp5a
Pramel16 Setd7 Zfp827 Rbm43 Tpst2 Ambn Rnf128 Lancl1 Mbnl2 Maged1 Nrxn3 Zfp65 Gli3 Nexn Sparcl1 Nosip Fam20b Rrp1 Ubtd1 C7 Pdzrn3 Armcx1 Etf1 Tril Thrb
Tm6sf1 Prkg1 Pdk2 Aagab Macc1 Ddo Nexmif Prrg2 Otud7a Gucy1b1 Aldh1a1 Erc1 Fyco1 Pcyt1b Hps3 Wdr5 Mef2c Lims1 Mff Omd Abraxas1 Prepl Nr3c2 Sult4a1 Slmap
Arrdc1 Gpd1l Krtap5-2 Elf3 Dyrk1a Ncam1 Pde4dip Fermt2 Kdm5d Dmac2l Men1 Frmd6 Eddm3b Det1 Spata31g1 Klhl7 Ston1 Lst1 Sdccag8 Otx1 Mapre3 Akain1 Tns1 Rptor Mybpc1
Klhdc2 Ssbp2 Nr1h4 Rarb D7Ertd443e Rgl1 Zbtb38 Pcdhb7 Dsg1a Sertad1 Triqk Iqcc Sag Mpdz Bcl9 Sgcb Foxf2 Scrn1 Xpo1 Sec16b Siglech Eif4e3 Cyp17a1 Atp7b Smarca1
Fhod3 Map9 Casq2 Msh3 Kdm1b Klhl4 Upp1 Ago1 Oscp1 Rerg Ryk Dync1i2 Ankrd17 Add1 Tspan18 Atp5f1a Prkca Abcg1 Arl3 Nipsnap2 Adamts13 Tlcd5 Ghr Chd2 Mims2
Wdr91 Zswim5 Svil Tcf4 Fam13c Kcnmb1 Zbed3 Pkdrej Fzd7 Ier5l Slc34a3 Nucks1 Pml Carf Trpm2 Zfp874b Lix1l Crtap Trim30a Cntln Tceal7 Utp14b Smg1 Lsm6 Cdc42se1
Dysf St7 Aoc3 Pgr Mocs2 Pcdhb18 Ext2 Peli1 Rrp15 Mbd4 Angpt1 Sh3d19 2510009E07Rik Pcdhb8 Zfhx4 Epha4 Pramel15 Pcdh7 P2ry10 B4gat1 Naaladl2 Irs4 Kcnj8 Dhfr 4930522H14Rik
Nadsyn1 Dstn Sema3c Gpld1 R3hdm4 Nlgn1 Pramel7 Or2l5 Zfp704 Ddx5 Ergic1 Nnt Krt24
